GOBP_CELLULAR_RESPONSE_TO_LITHIUM_ION
Homo sapiens, MSigDB 2026.2.Hs, GO biological process

cellular response to lithium ion

Exact source: GO:0071285

Members (6):
ADCY7, CALR, CDH1, CDKN1B, SLC13A2, SLC13A5
